Organism: Homo sapiens
Source: Enrichr library Rummagene kinases
Set type: gene sets mined from supplementary tables of open-access papers
Resource: https://rummagene.com/

Genes (205):
GNAO1 OSBP2 ESRP1 ICOSLG GIPC2 LRRC3 IKZF1 LONRF2 TRPM3 SBSPON NCAM1 FXYD6P3 BEGAIN GADD45G NRARP SLC35F1 NPAS3 SLC22A23 HOXB13 MGAT3 DNMT3L TFAP2C MYCLP1 OTUD7A RASGRF1
PHF21B TUBB2B SFRP4 SHC2 MSX2 CEBPA CD8A SLC40A1 NOS1AP EBF3 LINGO1 TRIL PDE9A CXCR4 AMPH WNT4 MAPK4 OLFM1 SHC3 SALL1 FAM149A MYO5B CR2 CPNE5 KCNH3
ST8SIA5 LRAT MYZAP PYGM BMP8A SPOCK2 SEMA4D TRIM71 ADAMTS16 SV2B RAB3C NUP210 TC2N LHX2 FLRT2 SHROOM3 FXYD6 IGFBP5 CAMSAP3 DLX6 RASGRP2 KLHL14 SNX10 KCNA2 TLX1
PTGER3 KIF5C IGF2BP1 COLGALT2 PDE10A ATP2A3 KCNS3 MYCL KCP ERG CRTAC1 ACAN ADD2 TRIM67 TNFRSF13C NUDT14 EPDR1 ROR2 LMX1B NPAS1 TMEM163 KCNN2 NKX2-5 HMGA2 LINGO3
LHFPL3 EN1 OLIG1 RAPGEF5 HOXD10 SLC44A5 GCOM1 LIMCH1 NGFR SLC5A5 UNC5B GABRB3 HAS3 TFCP2L1 IGDCC3 ANKS1B FUT1 CLIC6 OTULINL SGPP2 MAFB B4GALNT4 SLC30A10 STUM ATP6V1C2
SDK2 IGFBP2 B3GAT1 JAG2 SOX8 SULF2 ZBTB16 DTX1 IGDCC4 A4GALT RGMA PLCB2 ATP8B4 NRP1 LEMD1 TNFAIP2 ALOX5 RYR2 CDH11 RGCC HCN2 NPTX2 PPP1R14C AQP6 PLXDC2
FAM20A NELL1 TUB NFE2L3 EGFLAM IRF5 SOX11 SORL1 MEST NR2E1 SHISAL2A TMOD1 GRIN2C ZIC5 GNG4 PIP5K1B DNAH11 IGSF9B ADGRB2 WNK2 GRIN2B POLR2M ABTB3 SHANK3 ABCG1
SNED1 TESC AFAP1L2 BMP8B LRP2 GRHL1 DLX5 ZIC2 DGKI CENPV PLCB1 MINAR1 ZNF536 RASGRF2 HECW1 ADGRB1 PDZD2 ZBTB46 TSHZ2 KCNC4 CSMD2 GJB2 MSI1 CHST15 ENTREP2
HOXC13 KCNA3 KANK3 SLC24A3 MYCN

Gene set: PMC8369408-NIHMS1727018-supplement-4.xlsx-BRAF Bivalentloss To sharpK4me3-Unnamed 1 BRAF
Study: PMC8369408
